# Apolipoprotein C-III associated Amyloidosis

Organism: Homo sapiens
Source: DISEASES (Jensen lab), knowledge channel; confidence from 1 to 5

Genes annotated directly: confidence 4, AmyCo (5):
APOC3 APOA4 APOA1 APCS APOE

Identifier: AmyCo:26
